# PMC4609092-12885 2015 Article 1708.nxml--Up-regulated Genes

Organism: Homo sapiens
Source: Enrichr library Rummagene signatures
Set type: gene sets mined from supplementary tables of open-access papers
Resource: https://rummagene.com/

Labelled up (21):
- TNFRSF1A (TNF receptor superfamily member 1A)
- THBS1 (thrombospondin 1)
- CD300E (CD300e molecule)
- PRF1 (perforin 1)
- FSTL1 (follistatin like 1)
- CYP1B1 (cytochrome P450 family 1 subfamily B member 1)
- KSR2 (kinase suppressor of ras 2)
- CD8A (CD8 subunit alpha)
- CXCL6 (C-X-C motif chemokine ligand 6)
- MMP9 (matrix metallopeptidase 9)
- HBB (hemoglobin subunit beta)
- ADTRP (androgen dependent TFPI regulating protein)
- FMOD (fibromodulin)
- CTLA4 (cytotoxic T-lymphocyte associated protein 4)
- GIMAP7 (GTPase, IMAP family member 7)
- NRP1 (neuropilin 1)
- TGFBR3 (transforming growth factor beta receptor 3)
- SFTPB (surfactant protein B)
- CXCL5 (C-X-C motif chemokine ligand 5)
- CYBRD1 (cytochrome b reductase 1)
- HBD (hemoglobin subunit delta)

Study: PMC4609092
